Organism: Homo sapiens
Source: DrugCentral

Targets (5):
- UBA2 (ubiquitin like modifier activating enzyme 2): pIC50 4.63; enzyme
- HK2 (hexokinase 2): pIC50 5.26; kinase
- ESR2 (estrogen receptor 2): pIC50 5.52; nuclear hormone receptor
- SAE1 (SUMO1 activating enzyme subunit 1): pIC50 4.63; enzyme
- DDC (dopa decarboxylase): enzyme

Compound: benserazide
